immunoglobulin V(D)J recombination
Mus musculus, Gene Ontology annotations

The process in which immunoglobulin gene segments are recombined within a single locus utilizing the conserved heptamer and nonomer recombination signal sequences (RSS). For immunoglobulin heavy chains V, D, and J gene segments are joined, and for immunoglobulin light chains V and J gene segments are joined.

Identifier: GO:0033152
Synonyms: immunoglobulin V(D)J joining
Parent terms: is a somatic recombination of immunoglobulin gene segments; is a V(D)J recombination
Child terms with annotated genes: immunoglobulin heavy chain V-D-J recombination (6)
Aspect: biological process
Evidence codes: IBA biological aspect of ancestor; IEA electronic annotation; IMP mutant phenotype; ISO sequence orthology; ISS sequence or structural similarity

Genes annotated directly (7):
- Cyren (cell cycle regulator of NHEJ): involved in, IMP PMID:30017584; IMP PMID:31795137
- Foxp1 (forkhead box P1): acts upstream of or within, IMP PMID:16819554
- Lig4 (ligase IV, DNA, ATP-dependent): acts upstream of or within, IMP (occurs in pro-B cell) PMID:9823897 | involved in, IBA
- Nhej1 (non-homologous end joining factor 1): involved in, ISS; IEA; ISO
- Prkdc (protein kinase, DNA activated, catalytic polypeptide): acts upstream of or within, IMP (occurs in bone marrow) PMID:9768755 | involved in, IBA
- Tcf3 (transcription factor 3): acts upstream of or within, IMP (occurs in precursor B cell) PMID:16428437; ISO PMID:16428437 | involved in, IBA
- Xrcc4 (X-ray repair complementing 4): acts upstream of or within, IMP (occurs in pro-B cell) PMID:9875844 | involved in, IBA

Further genes annotated to more specific terms (6):
Ezh2 Ncaph Polb Smc2 Smc4 Yy1
